Gene set: PMC7579713-JCMM-24-11691-s003.xlsx-Merge-DOWN
Species: Homo sapiens
Database: Enrichr library Rummagene signatures
Study: PMC7579713
Set type: gene sets mined from supplementary tables of open-access papers
Resource: https://rummagene.com/

Labelled down (189):
AAK1, ACTL6B, ADCY2, AK5, AMER3, ANKS1B, ARHGAP44, ARPP21, ATP2B2, ATP6V1G2, ATP8A2, B3GALT2, BEND4, BSN, BTBD8, C1QTNF4, CA10, CABP1, CACNA1E, CACNA2D3, CACNG3, CALN1, CALY, CAMK4, CCDC85A,
CDH18, CDK5R2, CELF4, CELF5, CERS5, CHD5, CHGA, CHRM1, CNTN3, CNTN4, CNTNAP2, CNTNAP4, CPEB3, CPLX1, CPLX2, CRH, CUX2, DACH2, DIRAS2, DLG2, DLGAP3, DOCK3, DOK6, ELAVL2, FA2H,
FBXL16, FEZF2, FGF13, FRMPD4, FRRS1L, FSTL5, GABRA1, GABRB2, GABRB3, GABRD, GABRG1, GABRG2, GNAL, GOLGA7B, GRIN1, GRIN2C, GRM1, GRM5, HLF, HMGCLL1, HPCAL4, HRH3, HTR2A, HTR2C, IQSEC3,
JAKMIP1, JAKMIP3, JPH3, KCNAB1, KCNJ3, KCNJ9, KCNK12, KCNQ2, KCNQ5, KCTD4, KLHL32, KRT222, L1CAM, LDB3, LMO3, LRFN5, LRRC7, LY6H, MACROD2, MAGEE1, MAP4, MAPK8IP2, MAST1, MOBP, MYT1L,
NAP1L2, NECAB2, NEGR1, NEUROD6, NKAIN2, NRSN1, NRXN3, NSG2, NTSR2, NUP93, OLFM1, OPCML, PACSIN1, PAK3, PAK5, PCSK2, PDE1A, PDE2A, PEX5L, PHYHIP, PNMA8B, PPP1R16B, PPP2R2C, PPP4R4, PRKCB,
PRKCZ, PRR36, RAB11FIP4, RAB3C, RALGAPA2, RAPGEF3, RAPGEF4, RAPGEFL1, RASGRF1, RBFOX3, REPS2, RGS7, RHBDL1, RIMS1, RIMS2, RNF130, RTN4RL2, RUNDC3A, RXFP1, SCN2A, SCN3B, SCN8A, SEMA4D, SH3GL2, SHANK2,
SHISA7, SHISAL1, SLC60A1, SLC7A14, SLC8A2, SLITRK1, SLITRK4, SNAP25, SNAP91, SNCA, SNCG, SOWAHA, SPOCK3, SRRM4, SST, SSTR1, ST8SIA3, STX1B, STXBP5L, STXBP6, STYK1, SV2B, SVOP, SYN1, SYN2,
SYT13, SYT4, TAFA1, TAFA2, TMEFF2, TMEM130, TTC9B, UBE2QL1, UNC13C, UNC5A, VIP, VSTM2A, VSTM2L, WSCD2
